microRNA set: mature B cell differentiation (GO:0002335)
Species: Mus musculus
Database: miEAA, GO Annotations indirect mature

microRNAs (1):
- mmu-miR-129-5p
